# microvillus inclusion disease

Organism: Saccharomyces cerevisiae S288C
Source: Alliance of Genome Resources disease annotations
Evidence codes: IEA electronic annotation; ISS sequence or structural similarity

A congenital diarrhea characterized by onset of intractable life-threatening watery diarrhea during infancy, lack of microvilli on the surface of enterocytes and occurrence of intracellular vacuolar structures containing microvilli that has material basis in homozygous or compound heterozygous mutation in the MYO5B gene on chromosome 18q21.

Associated genes (3):
- CDC42 (Rho family GTPase CDC42): implicated via orthology, IEA based on Cdc42 (Mmu)
- MYO2 (myosin 2): implicated via orthology, IEA based on MYO5B (Hsa), Myo5b (Mmu)
- MYO4 (myosin 4): implicated, ISS based on MYO5B (Hsa) PMID:25860149 | implicated via orthology, IEA based on MYO5B (Hsa), Myo5b (Mmu)

Identifier: DOID:0060775
Synonyms: congenital familial protracted diarrhea with enterocyte brush-border abnormalities; congenital microvillous atrophy; congenital microvillus atrophy; Davidson disease; DIAR2; diarrhea 2 with microvillus atrophy
Parent terms: is a autosomal recessive disease; is a congenital diarrhea; is a glycoproteinosis; is a Malabsorption Syndromes
